ergothioneine biosynthetic process
Candidozyma auris, Gene Ontology annotations

The chemical reactions and pathways resulting in the formation of ergothioneine, a naturally occurring metabolite of histidine with antioxidant properties.

Identifier: GO:0052699
Synonyms: (2S)-3-(2-mercapto-1H-imidazol-5-yl)-2-(trimethylazaniumyl)propanoate biosynthetic process; 2-mercaptoergothioneine trimethylbetaine anabolism; 2-mercaptoergothioneine trimethylbetaine biosynthesis; 2-mercaptoergothioneine trimethylbetaine biosynthetic process; 2-mercaptoergothioneine trimethylbetaine formation; 2-mercaptoergothioneine trimethylbetaine synthesis
Parent terms: is a sulfur amino acid biosynthetic process; is a amino-acid betaine biosynthetic process; is a modified histidine biosynthetic process
Aspect: biological process
Evidence codes: IEA electronic annotation

Genes annotated directly (1):
- B9J08_003252: acts upstream of or within, IEA
